extrinsic apoptotic signaling pathway
Homo sapiens, miEAA, miRPathDB GO Biological process mature

microRNAs (57):
hsa-miR-106a-5p hsa-miR-125a-5p hsa-miR-125b-5p hsa-miR-126-3p hsa-miR-128-3p hsa-miR-133a-3p hsa-miR-133b hsa-miR-135a-5p hsa-miR-138-5p hsa-miR-143-3p hsa-miR-146a-5p hsa-miR-148a-3p hsa-miR-153-3p hsa-miR-16-5p hsa-miR-17-5p hsa-miR-181a-5p hsa-miR-181b-5p hsa-miR-181c-5p hsa-miR-182-5p hsa-miR-193a-3p hsa-miR-199a-5p hsa-miR-19a-3p hsa-miR-19b-3p hsa-miR-200a-3p hsa-miR-200b-3p
hsa-miR-200c-3p hsa-miR-205-5p hsa-miR-21-5p hsa-miR-214-3p hsa-miR-218-5p hsa-miR-22-3p hsa-miR-224-5p hsa-miR-24-3p hsa-miR-26a-5p hsa-miR-26b-5p hsa-miR-27a-3p hsa-miR-29a-3p hsa-miR-29b-3p hsa-miR-301a-5p hsa-miR-3201 hsa-miR-34a-5p hsa-miR-376c-3p hsa-miR-422a hsa-miR-429 hsa-miR-4307 hsa-miR-448 hsa-miR-451a hsa-miR-4791 hsa-miR-494-3p hsa-miR-495-3p
hsa-miR-518c-3p hsa-miR-624-3p hsa-miR-630 hsa-miR-744-5p hsa-miR-92a-1-5p hsa-miR-92b-3p hsa-miR-96-5p
